# H3K4me3_keratinocyte_hg19_1 (part 2 of 4)

Organism: Homo sapiens
Source: Harmonizome dataset ENCODE Histone Modification Site Profiles
Set type: histone modification site profile
Association: gene-histone modification site profile associations by modification of histone near gene in cell line
Measurement: histone DNA-binding by ChIP-seq

Genes, continued:
DBNL, DBP, DBR1, DBT, DBX2, DCAF10, DCAF11, DCAF12, DCAF13, DCAF15, DCAF16, DCAF17, DCAF4, DCAF5, DCAF6, DCAF7, DCAF8, DCAKD, DCBLD1, DCC, DCDC1, DCHS2, DCK, DCLK1, DCLK2,
DCLRE1A, DCLRE1B, DCLRE1C, DCP1A, DCP1B, DCP2, DCPH1, DCPS, DCTD, DCTN1, DCTN2, DCTN3, DCTN4, DCTN5, DCTN6, DCTPP1, DCUN1D1, DCUN1D2, DCUN1D4, DCUN1D5, DCXR, DDA1, DDAH1, DDAH2, DDB1,
DDB2, DDHD1, DDHD2, DDI2, DDIAS, DDIT3, DDIT4, DDIT4L, DDN, DDO, DDOST, DDRGK1, DDX1, DDX10, DDX11, DDX11L10, DDX11L2, DDX12P, DDX17, DDX18, DDX19A, DDX19B, DDX20, DDX21, DDX23,
DDX24, DDX25, DDX27, DDX28, DDX31, DDX39A, DDX39B, DDX3X, DDX41, DDX42, DDX43, DDX46, DDX47, DDX49, DDX5, DDX50, DDX51, DDX52, DDX54, DDX55, DDX56, DDX59, DDX6, DDX60, DDX60L,
DEAF1, DECR1, DECR2, DEDD, DEDD2, DEF6, DEF8, DEFB1, DEGS1, DEGS2, DEK, DELE1, DEMA1, DENND10, DENND10P1, DENND11, DENND1A, DENND1B, DENND2C, DENND2D, DENND3, DENND4A, DENND4B, DENND5A, DENND5B,
DENND6A, DENND6B, DENR, DEPDC1, DEPDC1B, DEPDC4, DEPDC5, DEPDC7, DEPP1, DEPTOR, DERA, DERL1, DERL2, DERL3, DESI1, DESI2, DET1, DEUP1, DEXI, DFFA, DFFB, DGAT1, DGAT2, DGCR2, DGCR5,
DGCR6, DGCR6L, DGCR8, DGKA, DGKD, DGKE, DGKG, DGKH, DGKI, DGKQ, DGKZ, DGLUCY, DGUOK, DHCR24, DHCR7, DHDDS, DHDH, DHFR, DHFR2, DHH, DHODH, DHPS, DHRS1, DHRS11, DHRS12,
DHRS13, DHRS3, DHRS4, DHRS4-AS1, DHRS4L1, DHRS4L2, DHRS7, DHRS7B, DHRSX, DHTKD1, DHX15, DHX29, DHX30, DHX33, DHX34, DHX35, DHX36, DHX37, DHX38, DHX40, DHX57, DHX58, DHX8, DHX9, DIABLO,
DIAPH1, DIAPH2, DIAPH3, DICER1, DICER1-AS1, DIDO1, DIMT1, DIP2A, DIP2C, DIPK1A, DIPK1B, DIRAS1, DIRAS2, DIRAS3, DIS3, DIS3L, DIS3L2, DISC1, DISP1, DISP2, DISP3, DIXDC1, DKC1, DKFZP434A062, DKFZP434J0226,
DKK1, DKK2, DKK4, DKKL1, DLAT, DLD, DLEC1, DLEU1, DLEU2, DLEU2L, DLG1, DLG2, DLG4, DLG5, DLGAP5, DLK2, DLL1, DLL3, DLL4, DLST, DLX1, DLX3, DLX4, DLX5, DLX6,
DMAC2, DMAC2L, DMAP1, DMC1, DMGDH, DMRT1, DMRT2, DMRTA1, DMRTA2, DMTF1, DMWD, DMXL1, DMXL2, DNA2, DNAAF1, DNAAF11, DNAAF19, DNAAF2, DNAAF3, DNAAF4-CCPG1, DNAAF5, DNAAF6, DNAAF8, DNAAF9, DNAH1,
DNAH10, DNAH11, DNAH12, DNAH14, DNAH3, DNAH5, DNAH6, DNAH7, DNAH8, DNAH9, DNAI1, DNAI7, DNAJA1, DNAJA2, DNAJA3, DNAJA4, DNAJB1, DNAJB11, DNAJB12, DNAJB14, DNAJB2, DNAJB4, DNAJB5, DNAJB6, DNAJB9,
DNAJC1, DNAJC10, DNAJC11, DNAJC13, DNAJC14, DNAJC15, DNAJC16, DNAJC17, DNAJC18, DNAJC19, DNAJC2, DNAJC21, DNAJC22, DNAJC24, DNAJC25, DNAJC25-GNG10, DNAJC27, DNAJC27-AS1, DNAJC28, DNAJC3, DNAJC30, DNAJC4, DNAJC5, DNAJC6, DNAJC7,
DNAJC8, DNAJC9, DNAJC9-AS1, DNAL1, DNAL4, DNASE1L1, DNASE1L2, DNASE1L3, DNASE2, DND1, DNER, DNLZ, DNM1, DNM1L, DNM2, DNM3, DNMT1, DNMT3A, DNMT3B, DNPEP, DNPH1, DNTTIP1, DNTTIP2, DOC2A, DOC2GP,
DOCK1, DOCK10, DOCK11, DOCK2, DOCK3, DOCK5, DOCK6, DOCK7, DOCK8, DOCK8-AS1, DOCK9, DOHH, DOK1, DOK4, DOK6, DOK7, DOLK, DOLPP1, DONSON, DOP1A, DORIP1, DOT1L, DPAGT1, DPCD, DPF1,
DPF2, DPF3, DPH1, DPH2, DPH3, DPH5, DPH6, DPH7, DPM1, DPM2, DPM3, DPP3, DPP4, DPP7, DPP8, DPP9, DPY19L1, DPY19L2, DPY19L2P2, DPY19L2P3, DPY19L2P4, DPY19L3, DPY19L4, DPY30, DPYD,
DPYSL2, DPYSL3, DPYSL4, DPYSL5, DRAM1, DRAM2, DRAXIN, DRC1, DRC10, DRC11, DRC2, DRC3, DRC4, DRC8, DRC9, DRD1, DRD2, DRG1, DRG2, DROSHA, DSC1, DSC2, DSC3, DSCAM, DSCC1,
DSE, DSEL, DSG1, DSG2, DSN1, DST, DSTN, DSTYK, DTD1, DTD2, DTHD1, DTL, DTNA, DTNB, DTNBP1, DTWD1, DTWD2, DTX3, DTX3L, DTX4, DTYMK, DUOX1, DUOX2, DUOXA1, DUOXA2,
DUS1L, DUS2, DUS3L, DUS4L, DUSP10, DUSP11, DUSP12, DUSP14, DUSP15, DUSP16, DUSP18, DUSP19, DUSP2, DUSP22, DUSP23, DUSP26, DUSP28, DUSP29, DUSP3, DUSP4, DUSP5, DUSP6, DUSP7, DUSP8, DUSP9,
DUT, DVL2, DVL3, DXO, DYDC1, DYDC2, DYM, DYNC1H1, DYNC1I1, DYNC1I2, DYNC1LI1, DYNC1LI2, DYNC2H1, DYNC2LI1, DYNLL1, DYNLL2, DYNLRB1, DYNLRB2, DYNLT1, DYNLT3, DYRK1A, DYRK1B, DYRK2, DYRK3, DYSF,
DZANK1, DZIP1, DZIP1L, DZIP3, E2F1, E2F2, E2F3, E2F4, E2F5, E2F6, E2F7, E2F8, E4F1, EAF1, EAF2, EAPP, EARS2, EBAG9, EBF1, EBF2, EBF3, EBF4, EBNA1BP2, EBP, EBPL,
ECD, ECE1, ECE2, ECH1, ECHDC1, ECHDC2, ECHDC3, ECHS1, ECI1, ECI2, ECM1, ECPAS, ECSIT, ECT2L, EDA, EDA2R, EDAR, EDARADD, EDC3, EDC4, EDEM1, EDEM2, EDEM3, EDF1, EDIL3,
EDN1, EDN2, EDNRA, EDRF1, EEA1, EED, EEF1A1, EEF1AKMT1, EEF1AKMT2, EEF1AKMT3, EEF1B2, EEF1D, EEF1DP3, EEF1E1, EEF1E1-BLOC1S5, EEF1G, EEF2, EEF2K, EEF2KMT, EEFSEC, EEIG1, EEIG2, EEPD1, EFCAB10, EFCAB11,
EFCAB12, EFCAB13, EFCAB14, EFCAB6, EFCAB7, EFCC1, EFEMP1, EFEMP2, EFHC1, EFHC2, EFHD1, EFHD2, EFL1, EFNA1, EFNA4, EFNA5, EFNB3, EFR3A, EFR3B, EFS, EFTUD2, EGF, EGFEM1P, EGFLAM, EGLN2,
EGLN3, EGOT, EGR1, EGR3, EGR4, EHD1, EHD2, EHD3, EHD4, EHHADH, EHMT1, EI24, EID1, EID2, EID2B, EID3, EIF1, EIF1AD, EIF1AX, EIF1B, EIF2A, EIF2AK1, EIF2AK2, EIF2AK3, EIF2AK4,
EIF2B1, EIF2B2, EIF2B3, EIF2B4, EIF2B5, EIF2D, EIF2S1, EIF2S2, EIF2S3, EIF3A, EIF3B, EIF3CL, EIF3D, EIF3E, EIF3F, EIF3G, EIF3H, EIF3I, EIF3J, EIF3K, EIF3L, EIF3M, EIF4A1, EIF4A2, EIF4A3,
EIF4B, EIF4E, EIF4E1B, EIF4E2, EIF4E3, EIF4EBP1, EIF4EBP2, EIF4EBP3, EIF4ENIF1, EIF4G2, EIF4G3, EIF4H, EIF5, EIF5A, EIF5A2, EIF5B, EIF6, ELAC1, ELAC2, ELAPOR1, ELAPOR2, ELAVL1, ELF1, ELF4, ELFN2,
ELK1, ELK4, ELL, ELL3, ELMO1, ELMO2, ELMO3, ELMOD1, ELMOD2, ELMOD3, ELOF1, ELOVL1, ELOVL2, ELOVL3, ELOVL4, ELOVL5, ELOVL7, ELP1, ELP2, ELP3, ELP4, ELP5, ELP6, EMB, EMBP1,
EMC1, EMC10, EMC2, EMC3, EMC4, EMC6, EMC7, EMC8, EMC9, EMD, EME1, EME2, EMG1, EMID1, EMILIN2, EML1, EML2, EML3, EML4, EML5, EML6, EMP2, EMP3, EMSY, EMX1,
EMX2, EMX2OS, EN1, EN2, ENAH, ENC1, ENDOD1, ENDOG, ENDOU, ENDOV, ENGASE, ENHO, ENKD1, ENKUR, ENO2, ENO4, ENOPH1, ENOSF1, ENOX1, ENOX2, ENPP1, ENPP2, ENPP4, ENPP5, ENSA,
ENTPD2, ENTPD3, ENTPD3-AS1, ENTPD4, ENTPD5, ENTPD6, ENTPD7, ENTR1, ENTREP1, ENTREP2, ENTREP3, ENY2, EOGT, EOLA1, EOLA2, EOMES, EP300, EP400, EP400P1, EPAS1, EPB41, EPB41L2, EPB41L3, EPB41L4A, EPB41L4A-AS1,
EPB41L4B, EPB41L5, EPB42, EPC1, EPC2, EPCAM, EPCIP-AS1, EPG5, EPGN, EPHA1, EPHA3, EPHA4, EPHA5, EPHA6, EPHA7, EPHB1, EPHB2, EPHB4, EPHB6, EPHX1, EPHX2, EPHX4, EPM2A, EPM2AIP1, EPN1,
EPN2, EPN3, EPO, EPOP, EPOR, EPRS1, EPS15, EPS15L1, EPS8, EPS8L2, EPSTI1, ERAL1, ERAP1, ERAP2, ERBB2, ERBB3, ERBB4, ERBIN, ERC1, ERC2, ERCC1, ERCC2, ERCC3, ERCC4, ERCC5,
ERCC6, ERCC6L, ERCC6L2, ERCC6L2-AS1, ERCC8, ERF, ERG, ERG28, ERGIC1, ERGIC2, ERGIC3, ERH, ERI1, ERI2, ERI3, ERICH1, ERICH5, ERICH6, ERLEC1, ERLIN1, ERLIN2, ERMAP, ERMARD, ERMP1, ERN1,
ERO1A, ERO1B, ERP29, ERP44, ERV3-1, ERVK13-1, ERVMER34-1, ESAM, ESCO1, ESCO2, ESD, ESF1, ESM1, ESPL1, ESPN, ESR2, ESRP1, ESRP2, ESRRA, ESRRG, ESS2, ESX1, ESYT1, ESYT2, ESYT3,
ETAA1, ETF1, ETFA, ETFB, ETFDH, ETFRF1, ETHE1, ETNK1, ETNK2, ETNPPL, ETS1, ETV1, ETV3, ETV4, ETV5, ETV6, ETV7, EVA1B, EVA1C, EVC, EVC2, EVI2B, EVI5L, EVPL, EVX1,
EWSR1, EXD1, EXD2, EXD3, EXO1, EXO5, EXOC1, EXOC2, EXOC3, EXOC3-AS1, EXOC4, EXOC5, EXOC6B, EXOC7, EXOC8, EXOG, EXOSC1, EXOSC10, EXOSC2, EXOSC3, EXOSC5, EXOSC6, EXOSC7, EXOSC8, EXOSC9,
EXT2, EXTL1, EXTL2, EXTL3, EYA1, EYA3, EYA4, EZH1, EZH2, F11R, F2R, F2RL1, F3, F5, FA2H, FAAH, FAAH2, FAAP100, FAAP24, FABP3, FABP5, FABP5P3, FABP6, FADD, FADS1,
FADS2, FADS3, FADS6, FAF1, FAF2, FAH, FAHD1, FAHD2A, FAIM, FAIM2, FAM110A, FAM110B, FAM111A, FAM111B, FAM114A1, FAM114A2, FAM117A, FAM117B, FAM120A, FAM120A2P, FAM120AOS, FAM120B, FAM120C, FAM124A, FAM131A,
FAM131B, FAM131C, FAM133A, FAM133B, FAM135A, FAM13A, FAM13B, FAM13C, FAM149A, FAM149B1, FAM151B, FAM153CP, FAM156A, FAM156B, FAM161A, FAM161B, FAM162A, FAM162B, FAM163A, FAM167A, FAM168A, FAM168B, FAM169A, FAM171A1, FAM171A2,
FAM171B, FAM174B, FAM174C, FAM177A1, FAM181B, FAM184A, FAM184B, FAM185A, FAM193B, FAM199X, FAM201A, FAM204A, FAM20A, FAM20B, FAM20C, FAM216A, FAM217B, FAM218A, FAM219A, FAM219B, FAM220A, FAM221A, FAM221B, FAM222A, FAM222B,
FAM227B, FAM228A, FAM229B, FAM234A, FAM234B, FAM241A, FAM241B, FAM24B, FAM24B-CUZD1, FAM27C, FAM32A, FAM3A, FAM3C, FAM43A, FAM43B, FAM47E, FAM47E-STBD1, FAM50A, FAM50B, FAM53A, FAM53B, FAM53C, FAM66B, FAM66C, FAM76A,
FAM76B, FAM78A, FAM78B, FAM81A, FAM86B2, FAM86C1P, FAM86C2P, FAM86DP, FAM86EP, FAM86FP, FAM86HP, FAM89A, FAM89B, FAM8A1, FAM91A1, FAN1, FANCA, FANCB, FANCC, FANCD2, FANCE, FANCF, FANCG, FANCI, FANCL,
FANCM, FANK1, FAP, FAR1, FARP1, FARP2, FARS2, FARSA, FARSB, FAS, FAS-AS1, FASN, FASTK, FASTKD1, FASTKD2, FASTKD3, FASTKD5, FAT1, FAT4, FAU, FAXC, FAXDC2, FBF1, FBH1, FBL,
FBLIM1, FBLL1, FBLN1, FBLN5, FBLN7, FBN1, FBN2, FBP1, FBRSL1, FBXL12, FBXL13, FBXL14, FBXL15, FBXL17, FBXL18, FBXL19, FBXL19-AS1, FBXL2, FBXL20, FBXL21P, FBXL3, FBXL4, FBXL6, FBXL7, FBXL8,
FBXL9P, FBXO10, FBXO11, FBXO15, FBXO16, FBXO17, FBXO2, FBXO21, FBXO22, FBXO24, FBXO25, FBXO27, FBXO28, FBXO3, FBXO30, FBXO31, FBXO32, FBXO33, FBXO34, FBXO36, FBXO38, FBXO39, FBXO4, FBXO41, FBXO42,
FBXO43, FBXO44, FBXO45, FBXO46, FBXO47, FBXO48, FBXO5, FBXO6, FBXO7, FBXO8, FBXO9, FBXW11, FBXW2, FBXW4, FBXW5, FBXW7, FBXW8, FBXW9, FCF1, FCGRT, FCHO1, FCHO2, FCHSD1, FCHSD2, FCSK,
FDPS, FDX1, FDX2, FDXACB1, FDXR, FECH, FEM1A, FEM1B, FEM1C, FEN1, FER, FER1L5, FERMT1, FERMT2, FERRY3, FES, FETUB, FEZ1, FEZ2, FEZF1, FEZF2, FGD1, FGD2, FGD3, FGD6,
FGF10, FGF11, FGF13, FGF14, FGF14-IT1, FGF18, FGF19, FGF2, FGF20, FGF22, FGF3, FGF5, FGF8, FGF9, FGFBP1, FGFBP3, FGFR1, FGFR1OP2, FGFR3, FGFR4, FGFRL1, FGGY, FGL2, FGR, FH,
FHAD1, FHIP1A, FHIP1B, FHIP2A, FHIP2B, FHIT, FHL1, FHL3, FHOD1, FHOD3, FIBCD1, FIBIN, FIBP, FICD, FIG4, FIGLA, FIGN, FIGNL1, FIMP1, FIP1L1, FIRRM, FIS1, FITM2, FIZ1, FKBP10,
FKBP11, FKBP14, FKBP15, FKBP1A, FKBP1A-SDCBP2, FKBP1B, FKBP3, FKBP4, FKBP5, FKBP7, FKBP8, FKBP9, FKBPL, FKRP, FKTN, FLAD1, FLCN, FLI1, FLII, FLJ13224, FLJ16779, FLJ21408, FLJ30679, FLJ33534, FLJ36777,
FLJ37035, FLNC, FLOT2, FLT1, FLT3, FLT3LG, FLT4, FLVCR1, FLVCR1-DT, FLVCR2, FLYWCH1, FLYWCH2, FMC1, FMN1, FMNL1, FMNL2, FMNL3, FMO4, FMO5, FMR1, FN1, FN3K, FN3KRP, FNBP1, FNBP1L,
FNBP4, FNDC1, FNDC11, FNDC3A, FNDC3B, FNDC4, FNDC5, FNIP1, FNIP2, FNTA, FNTB, FOCAD, FOLH1, FOS, FOSB, FOSL2, FOXA1, FOXA2, FOXA3, FOXB1, FOXB2, FOXC1, FOXC2, FOXD1, FOXD2,
FOXD3, FOXE1, FOXF1, FOXG1, FOXH1, FOXI2, FOXI3, FOXJ1, FOXJ2, FOXJ3, FOXK1, FOXK2, FOXL1, FOXL2, FOXL2NB, FOXM1, FOXN2, FOXN3, FOXN4, FOXO1, FOXO3, FOXO4, FOXP1, FOXP2, FOXP4,
FOXQ1, FOXRED1, FOXRED2, FPGS, FPGT, FPGT-TNNI3K, FRA10AC1, FRAS1, FRAT1, FRAT2, FREM1, FREM2, FREM3, FRG1, FRG1BP, FRK, FRMD3, FRMD4B, FRMD5, FRMD6, FRMD6-AS1, FRMD8, FRMPD1, FRMPD4, FRRS1,
FRRS1L, FRS2, FRS3, FRY, FRYL, FRZB, FSAF1, FSBP, FSD1L, FSIP1, FSIP2, FST, FSTL1, FSTL4, FSTL5, FTCDNL1, FTH1, FTL, FTO, FTSJ1, FTSJ3, FTX, FUBP1, FUBP3, FUCA1,
FUCA2, FUNDC1, FUNDC2, FUOM, FUS, FUT2, FUT2BP, FUT3, FUT4, FUZ, FXN, FXR1, FXR2, FXYD3, FXYD5, FXYD6, FXYD6-FXYD2, FYCO1, FYN, FYTTD1, FZD1, FZD10, FZD2, FZD3, FZD4,
FZD5, FZD6, FZD7, FZD8, FZD9, FZR1, G0S2, G2E3, G3BP1, G3BP2, G6PC3, G6PD, GAA, GAB1, GAB2, GAB3, GABARAP, GABARAPL1, GABARAPL2, GABPA, GABPB1, GABPB1-IT1, GABPB2, GABRA2, GABRA4,
GABRB1, GABRB2, GABRE, GADD45A, GADD45B, GADD45G, GADD45GIP1, GADL1, GAK, GAL, GAL3ST4, GALC, GALE, GALK1, GALK2, GALM, GALNS, GALNT10, GALNT11, GALNT12, GALNT14, GALNT16, GALNT18, GALNT2, GALNT3,
GALNT4, GALNT5, GALNT6, GALNT7, GALR1, GALR2, GALR3, GALT, GAN, GANAB, GANC, GAP43, GAPDH, GAPVD1, GAR1, GAREM1, GAREM2, GARIN2, GARIN5A, GARRE1, GARS1, GART, GAS1, GAS2L1, GAS2L3,
GAS5, GASK1A, GASK1B, GATA2, GATA3, GATA4, GATA6, GATAD1, GATAD2A, GATAD2B, GATB, GATC, GATD1, GATD3, GATM, GBA1, GBA1LP, GBA2, GBE1, GBF1, GBGT1, GBP1, GBP2, GBP3, GBP4,
GBP6, GBX1, GBX2, GCA, GCC1, GCC2, GCDH, GCFC2, GCH1, GCHFR, GCKR, GCLC, GCLM, GCM2, GCN1, GCNT2, GCOM1, GCSAM, GCSH, GDAP1, GDAP2, GDE1, GDF11, GDF15, GDF6,
GDF7, GDI1, GDI2, GDNF, GDPD1, GDPD2, GDPD5, GDPGP1, GEM, GEMIN2, GEMIN4, GEMIN5, GEMIN6, GEMIN7, GEMIN8, GEMIN8P4, GEN1, GET3, GET4, GFER, GFM1, GFM2, GFOD1, GFOD2, GFPT1,
GFPT2, GFRA1, GFRA2, GFRA3, GGA1, GGA2, GGA3, GGACT, GGCT, GGCX, GGH, GGN, GGNBP2, GGPS1, GGT1, GGT7, GGTA1P, GHDC, GHITM, GHR, GHSR, GID4, GID8, GIGYF2, GIMAP2,
GIN1, GINM1, GINS1, GINS2, GINS3, GINS4, GIPC2, GIPR, GIT1, GIT2, GJA3, GJB2, GJB3, GJB4, GJB6, GJC1, GJC2, GJC3, GJD2, GJD3, GK, GK5, GKAP1, GLA, GLB1,
GLB1L2, GLB1L3, GLCCI1, GLCE, GLDC, GLDN, GLE1, GLG1, GLI1, GLI3, GLI4, GLIPR1, GLIPR1L1, GLIPR1L2, GLIPR2, GLIS3, GLMN, GLMP, GLO1, GLOD4, GLRA3, GLRB, GLRX, GLRX2, GLRX3,
GLRX5, GLS, GLS2, GLT8D1, GLT8D2, GLTP, GLTPD2, GLUD1, GLUL, GLYCTK, GLYR1, GMCL1, GMDS, GMEB1, GMEB2, GMFB, GMIP, GMNC, GMNN, GMPPA, GMPPB, GMPR, GMPR2, GMPS, GNA12,
GNA13, GNA14, GNA15, GNAI2, GNAI3, GNAL, GNAO1, GNAQ, GNAS-AS1, GNAZ, GNB1, GNB1L, GNB2, GNB4, GNG10, GNG11, GNG12, GNG2, GNG3, GNG4, GNG5, GNG7, GNG8, GNL2, GNL3,
GNL3L, GNMT, GNPAT, GNPDA1, GNPDA2, GNPNAT1, GNPTAB, GNPTG, GNRHR2, GNS, GOLGA1, GOLGA2, GOLGA3, GOLGA4, GOLGA5, GOLGA7, GOLGA7B, GOLGA8A, GOLGA8B, GOLGB1, GOLIM4, GOLM1, GOLM2, GOLPH3, GOLPH3L,
GOLT1A, GOLT1B, GON4L, GON7, GOPC, GORAB, GORASP1, GORASP2, GOSR1, GOSR2, GOT1, GOT2, GP1BB, GP5, GPAA1, GPALPP1, GPAM, GPAT3, GPAT4, GPATCH1, GPATCH11, GPATCH2, GPATCH2L, GPATCH3, GPATCH4,
GPATCH8, GPBP1L1, GPC1, GPC2, GPC3, GPC4, GPC5, GPC6, GPCPD1, GPD1L, GPD2, GPER1, GPHN, GPHRA, GPHRB, GPI, GPKOW, GPM6A, GPM6B, GPN1, GPN2, GPN3, GPNMB, GPR101, GPR107,
GPR108, GPR12, GPR135, GPR137, GPR137B, GPR137C, GPR148, GPR149, GPR150, GPR153, GPR155, GPR157, GPR158, GPR15LG, GPR160, GPR161, GPR173, GPR176, GPR180, GPR19, GPR27, GPR3, GPR37, GPR39, GPR50,
GPR62, GPR63, GPR68, GPR75, GPR75-ASB3, GPR83, GPR85, GPR87, GPRASP1, GPRASP2, GPRASP3, GPRC5A, GPRC5B, GPRC5C, GPRIN1, GPRIN2, GPRIN3, GPS1, GPS2, GPSM1, GPSM2, GPT2, GPX1, GPX2, GPX3,
GPX4, GPX7, GPX8, GRAMD1A, GRAMD1B, GRAMD1C, GRAMD2A, GRAMD4, GRB10, GRB14, GRB2, GRB7, GREB1, GREB1L, GREM1, GREM2, GRHL1, GRHL2, GRHL3, GRHPR, GRIA1, GRIA2, GRIA3, GRIA4, GRID2,
GRIK1, GRIN2A, GRIN2B, GRIN2D, GRINA, GRIPAP1, GRK2, GRK3, GRK4, GRK5, GRK6, GRM1, GRM2, GRM8, GRN, GRP, GRPEL1, GRPEL2, GRSF1, GRTP1, GRWD1, GSAP, GSC, GSC2, GSDMC,
GSDMD, GSDME, GSE1, GSK3A, GSK3B, GSN, GSPT1, GSPT2, GSR, GSS, GSTA4, GSTCD, GSTK1, GSTM1, GSTM2, GSTM3, GSTM4, GSTO1, GSTO2, GSTP1, GSTT1, GSTZ1, GSX1, GSX2, GTF2A1,
GTF2A2, GTF2B, GTF2E1, GTF2E2, GTF2F1, GTF2F2, GTF2H1, GTF2H2C, GTF2H2C_2, GTF2H3, GTF2H5, GTF2I, GTF2IRD1, GTF3A, GTF3C1, GTF3C2, GTF3C3, GTF3C4, GTF3C5, GTF3C6, GTPBP1, GTPBP10, GTPBP2, GTPBP3, GTPBP4,
GTPBP8, GTSE1, GTSE1-DT, GUCA1C, GUCA2A, GUCD1, GUCY1A1, GUCY1A2, GUCY1B1, GUF1, GUK1, GULP1, GUSB, GUSBP1, GUSBP11, GUSBP2, GUSBP4, GUSBP5, GXYLT1, GXYLT2, GYG1, GYG2, GYS1, H1-0, H1-1,
H1-10, H1-10-AS1, H1-2, H1-3, H1-4, H1-5, H2AC11, H2AC12, H2AC13, H2AC14, H2AC15, H2AC16, H2AC17, H2AC18, H2AC19, H2AC20, H2AC21, H2AC25, H2AC4, H2AC6, H2AC7, H2AC8, H2AJ, H2AX, H2AZ2,
H2BC10, H2BC11, H2BC12, H2BC13, H2BC14, H2BC15, H2BC17, H2BC18, H2BC20P, H2BC21, H2BC26, H2BC3, H2BC4, H2BC5, H2BC6, H2BC7, H2BC8, H2BC9, H2BP1, H3-3A, H3-3B, H3C1, H3C10, H3C11, H3C13,
H3C2, H3C3, H3C4, H3C6, H3C7, H3C8, H3P6, H4C11, H4C12, H4C13, H4C16, H4C2, H4C3, H4C4, H4C5, H4C6, H4C8, H4C9, H6PD, HAAO, HABP4, HACD1, HACD2, HACD3, HACD4,
HACE1, HACL1, HACL2, HADH, HADHA, HADHB, HAGH, HAGHL, HAND1, HAP1, HAPLN1, HAPLN3, HAPSTR1, HAR1A, HAR1B, HARBI1, HARS1, HARS2, HAS2, HAS2-AS1, HAS3, HASPIN, HAT1, HAUS1, HAUS2,
HAUS3, HAUS4, HAUS5, HAUS6, HAUS7, HAUS8, HAX1, HBM, HBP1, HBQ1, HBS1L, HBZ, HCAR1, HCAR2, HCCS, HCFC1, HCFC1R1, HCFC2, HCG11, HCG18, HCG25, HCG4, HCN3, HCN4, HCRT,
HCRTR1, HCST, HDAC1, HDAC10, HDAC11, HDAC2, HDAC3, HDAC4, HDAC5, HDAC6, HDAC7, HDAC8, HDAC9, HDDC2, HDDC3, HDGFL2, HDGFL3, HDHD2, HDHD3, HDHD5-AS1, HDIP1, HDLBP, HDX, HEATR1, HEATR3,
HEATR5A, HEATR5B, HEATR6, HEBP1, HEBP2, HECA, HECTD1, HECTD2, HECTD3, HECTD4, HECW1, HECW2, HEG1, HELB, HELLS, HELQ, HELZ, HELZ2, HEMK1, HEMK2, HENMT1, HEPHL1, HERC1, HERC2, HERC3,
HERC4, HERC5, HERC6, HERPUD1, HERPUD2, HES1, HES2, HES3, HES4, HES5, HES6, HES7, HEXA, HEXA-AS1, HEXB, HEXD, HEXIM2, HEY1, HEY2, HFE, HFM1, HGF, HGS, HGSNAT, HHAT,
HHEX, HHIP, HHIPL1, HHIPL2, HIBADH, HIBCH, HIC1, HID1, HIF1A-AS2, HIF1AN, HIGD1A, HIGD2A, HIGD2B, HIKESHI, HILPDA, HINFP, HINT1, HINT2, HINT3, HIP1, HIP1R, HIPK1, HIPK2, HIPK3, HIRA,
HIRIP3, HIVEP1, HIVEP2, HJURP, HLA-E, HLA-H, HLA-L, HLCS, HLF, HLTF, HLX, HM13, HMBOX1, HMBS, HMCES, HMCN1, HMG20A, HMG20B, HMGA1, HMGB1, HMGB2, HMGB3, HMGCL, HMGCLL1, HMGCR,
HMGCS1, HMGN1, HMGN2, HMGN3, HMGN4, HMGN5, HMGXB3, HMGXB4, HMMR, HMOX1, HMOX2, HMSD, HMX3, HNMT, HNRNPA0, HNRNPA1, HNRNPA1L2, HNRNPA1P10, HNRNPA2B1, HNRNPA3, HNRNPAB, HNRNPDL, HNRNPH1, HNRNPH2, HNRNPH3,
HNRNPK, HNRNPL, HNRNPLL, HNRNPM, HNRNPR, HNRNPU, HNRNPUL1, HNRNPUL2, HNRNPUL2-BSCL2, HOMER1, HOMER2, HOMER3, HOMEZ, HOOK1, HOOK2, HOOK3, HOPX, HOTAIR, HOTTIP, HOXA10, HOXA10-HOXA9, HOXA11, HOXA11-AS, HOXA13, HOXA2,
HOXA4, HOXA7, HOXB2, HOXB3, HOXB4, HOXB5, HOXB6, HOXB7, HOXB8, HOXB9, HOXC10, HOXC11, HOXC12, HOXC13, HOXC8, HOXD1, HOXD11, HOXD8, HOXD9, HP1BP3, HPCAL1, HPCAL4, HPD, HPDL, HPF1,
HPGD, HPRT1, HPS1, HPS3, HPS4, HPS5, HPS6, HPSE, HPSE2, HR, HRAS, HRCT1, HRH1, HRH2, HRK, HROB, HS1BP3, HS2ST1, HS3ST1, HS3ST2, HS3ST3A1, HS3ST3B1, HS6ST1, HS6ST3, HSBP1,
HSBP1L1, HSCB, HSD11B1L, HSD11B2, HSD17B1, HSD17B10, HSD17B11, HSD17B12, HSD17B14, HSD17B2, HSD17B4, HSD17B7, HSD17B7P2, HSD3B7, HSD52, HSDL1, HSDL2, HSF1, HSF2, HSF2BP, HSF4, HSP90AA1, HSP90AB1, HSP90B1, HSPA12A,
HSPA13, HSPA14, HSPA1L, HSPA2, HSPA4, HSPA4L, HSPA6, HSPA8, HSPA9, HSPB1, HSPB2, HSPB2-C11orf52, HSPB6, HSPB8, HSPBAP1, HSPBP1, HSPD1, HSPE1, HSPE1-MOB4, HSPG2, HSPH1, HTATIP2, HTATSF1, HTR1B, HTR2A,
HTR2C, HTR7, HTR7P1, HTRA1, HTRA2, HTRA3, HTRA4, HTT, HTT-AS, HUNK, HUS1, HVCN1, HYAL2, HYAL3, HYCC1, HYCC2, HYDIN, HYI, HYKK, HYMAI, HYOU1, HYPK, IAH1, IARS1, IARS2,
IBA57, IBTK, ICA1, ICA1L, ICAM1, ICAM5, ICE1, ICE2, ICMT, ICOSLG, ID1, ID2, ID3, ID4, IDE, IDH1, IDH2, IDH3A, IDH3B, IDH3G, IDI1, IDNK, IDS, IDUA, IER2,
IER3, IER3IP1, IER5, IER5L, IFI27, IFI27L1, IFI27L2, IFI30, IFI35, IFI44, IFI44L, IFI6, IFIH1, IFIT1, IFIT2, IFIT3, IFIT5, IFITM1, IFITM10, IFITM2, IFITM3, IFNAR1, IFNAR2, IFNGR1, IFNGR2,
IFNLR1, IFRD1, IFRD2, IFT122, IFT140, IFT172, IFT20, IFT22, IFT25, IFT27, IFT38, IFT43, IFT46, IFT52, IFT57, IFT74, IFT80, IFT81, IFT88, IFTAP, IGBP1, IGDCC3, IGDCC4, IGF1R, IGF2BP1,
IGF2BP2-AS1, IGF2BP3, IGF2R, IGFBP1, IGFBP2, IGFBP3, IGFBP4, IGFBP6, IGFBP7, IGFBPL1, IGFL3, IGFLR1, IGHMBP2, IGSF3, IGSF8, IGSF9, IGSF9B, IHH, IK, IKBIP, IKBKB, IKBKE, IKBKG, IKZF1, IKZF2,
IKZF3, IKZF5, IL10RA, IL10RB, IL11, IL11RA, IL12A, IL12B, IL12RB2, IL13, IL13RA1, IL15, IL15RA, IL17D, IL17RA, IL17RB, IL17RC, IL17RD, IL17RE, IL1A, IL1RAP, IL1RAPL1, IL1RAPL2, IL1RN, IL20,
IL20RA, IL22RA1, IL23A, IL24, IL27RA, IL31RA, IL36R, IL36RN, IL38, IL3RA, IL4, IL4I1, IL6, IL6R, IL6ST, IL7, IL7R, ILDR1, ILDR2, ILF2, ILF3, ILK, ILKAP, ILRUN, IMMP1L,
IMMP2L, IMMT, IMP3, IMP4, IMPA1, IMPA2, IMPACT, IMPDH1, IMPDH2, INA, INAFM1, INAVA, INCA1, INCENP, INF2, ING2, ING3, ING4, ING5, INGX, INHA, INHBB, INHBE, INIP, INKA1,
INKA2, INO80, INO80C, INO80D, INO80E, INPP1, INPP4A, INPP4B, INPP5A, INPP5E, INPP5F, INPP5J, INPP5K, INPPL1, INSIG1, INSIG2, INSM1, INSM2, INSR, INSRR, INSYN1, INSYN2A, INSYN2B, INTS1, INTS10,
INTS11, INTS12, INTS13, INTS15, INTS2, INTS3, INTS4, INTS5, INTS6, INTS6L, INTS7, INTS8, INTS9, INTU, INVS, IP6K1, IP6K2, IPMK, IPO11, IPO13, IPO4, IPO7, IPO8, IPO9, IPPK,
IQCB1, IQCC, IQCE, IQCH, IQCK, IQGAP1, IQGAP2, IQGAP3, IQSEC2, IQUB, IRAG1-AS1, IRAK1, IRAK1BP1, IRAK2, IRAK3, IRAK4, IREB2, IRF1, IRF2, IRF2BP1, IRF3, IRF4, IRF5, IRF6, IRF7,
IRF9, IRGQ, IRS2, IRS4, IRX1, IRX3, IRX5, ISCA1, ISCA2, ISCU, ISG15, ISG20, ISG20L2, ISL2, ISLR2, ISM1, ISM2, ISOC1, ISOC2, IST1, ISY1, ISY1-RAB43, ISYNA1, ITCH, ITFG1,
ITFG2, ITGA1, ITGA11, ITGA4, ITGA5, ITGA9, ITGAV, ITGB1BP1, ITGB2, ITGB3, ITGB3BP, ITGB4, ITGB5, ITGB6, ITGB8, ITGBL1, ITIH5, ITM2A, ITM2C, ITPA, ITPK1, ITPKA, ITPKB, ITPKC, ITPR1,
ITPR2, ITPR3, ITPRIPL1, ITPRIPL2, ITSN1, ITSN2, IVD, IVNS1ABP, IWS1, IZUMO4, JADE1, JADE2, JADE3, JAG2, JAGN1, JAK1, JAK2, JAM2, JAM3, JARID2, JAZF1, JAZF1-AS1, JCAD, JDP2, JHY,
JKAMP, JMJD1C, JMJD4, JMJD6, JMJD7, JMJD7-PLA2G4B, JMY, JOSD1, JOSD2, JPH1, JPH2, JPH3, JPH4, JPT1, JPT2, JPX, JRK, JRKL, JTB, JUN, JUNB, JUND, KAAG1, KANK1, KANK2,
KANK3, KANK4, KANSL1L, KANSL2, KANSL3, KARS1, KAT2A, KAT2B, KAT5, KAT6A, KAT6B, KAT7, KAT8, KATNA1, KATNAL1, KATNAL2, KATNB1, KATNBL1, KATNIP, KAZALD1, KAZN, KBTBD11, KBTBD2, KBTBD3, KBTBD4,
KBTBD6, KBTBD7, KBTBD8, KCMF1, KCNA1, KCNAB2, KCNB1, KCNB2, KCNC3, KCNC4, KCND1, KCND2, KCND3, KCNE3, KCNE4, KCNG1, KCNG3, KCNH1, KCNH3, KCNH8, KCNIP4, KCNJ10, KCNJ11, KCNJ12, KCNJ15,
KCNJ2, KCNJ4, KCNJ5, KCNJ5-AS1, KCNJ6, KCNK1, KCNK12, KCNK13, KCNK15, KCNK2, KCNK3, KCNK4, KCNK5, KCNK6, KCNMA1, KCNMB2, KCNMB4, KCNN2, KCNN3, KCNN4, KCNQ1OT1, KCNQ4, KCNQ5, KCNS1, KCNS2,
KCNS3, KCNT2, KCNV1, KCP, KCTD10, KCTD11, KCTD12, KCTD13, KCTD14, KCTD15, KCTD16, KCTD17, KCTD18, KCTD2, KCTD20, KCTD21, KCTD3, KCTD5, KCTD6, KCTD7, KCTD8, KCTD9, KDELR1, KDELR2, KDELR3,
KDF1, KDM1A, KDM1B, KDM2A, KDM3A, KDM3B, KDM4A, KDM4B, KDM4C, KDM4D, KDM5A, KDM5B, KDM5C, KDM6A, KDM6B, KDM7A, KDM8, KDR, KDSR, KEAP1, KGD4, KHDC1, KHDC4, KHDRBS1, KHDRBS3
